# Golgi membrane

Organism: Homo sapiens
Source: Harmonizome dataset GO Cellular Component Annotations 2023
Set type: cellular component
Association: gene-cellular component associations from curated gene annotations
Measurement: association by literature curation

The lipid bilayer surrounding any of the compartments of the Golgi apparatus. (Gene Ontology, GO_0000139)

Genes (428):
SEC22B, COPG1, SLC33A1, FUT3, ST8SIA5, HS6ST1, TLR3, B4GALT7, ATG9A, FURIN, GALNT7, PTGES2, GBA2, COG4, FUT4, GBF1, HS3ST2, SCARB2, ST6GALNAC4, ATP2C2, SORL1, NOS3, ST6GALNAC1, GOLGA5, SPRING1,
SURF4, MAN1C1, UBIAD1, ZDHHC15, RAB43, FIG4, COPG2, ABO, WSCD1, SLC35A1, HYAL2, CHPF, TLR8, SLC2A1, CYTH1, GCNT4, CHST13, RAB33B, TLR9, GNPTAB, NOSIP, GALNT13, PLA2G4A, HLA-DRB4, SLC30A8,
VPS45, ST6GALNAC2, VAC14, ZDHHC8, GBP2, FOLR1, DSE, HLA-DRB3, HLA-DRB5, APOO, ARCN1, HLA-DQB2, CHST12, GOSR1, KDELR1, GJA1, ARFGAP3, ST3GAL2, ATF6, MGAT4B, HID1, HRAS, RHOD, ZDHHC17, RAB2B,
QSOX1, FUT6, B3GALT1, GNAO1, CYTH4, UST, NCAM1, COG1, HLA-DQA1, RAB26, RNF125, B4GALNT2, MAN2A2, RAB1A, LDLRAD4, FUT2, MAN1A2, SLC9A8, HACE1, HLA-B, B3GALT5, CD55, SLC35B3, NRAS, VAMP4,
TPST1, ST8SIA1, GALNT12, HLA-E, LARGE2, KDELR2, POMGNT1, RNF121, BLZF1, TBC1D20, ABCA12, BSG, B3GNT2, NOTCH2, HS3ST3B1, MGAT3, MGAT4A, PCSK7, NAA60, ST3GAL4, PROS1, MGAT1, SNAP29, ST6GALNAC3, RAB39A,
WIPI1, ARFGEF1, RNF175, VTI1A, HLA-DRA, SLC35A2, MYMK, B3GALT6, TPTE2, TMEM115, MBTPS2, ACBD3, HLA-DRB1, GLG1, STX5, GALNT6, ARRB1, TMED2, FTCD, MGAT2, ZDHHC9, ZDHHC2, ADAM17, RIC1, PITPNB,
COG5, B3GALNT1, B3GNT3, PI4K2B, PI4K2A, SGMS1, CHST10, HLA-DQA2, PLD3, BET1L, VAPA, MMD2, ST3GAL1, SCFD1, ST8SIA6, LOC101929726, B3GALT4, MALL, COG7, ICA1, MANEA, NMNAT2, DSEL, RAB1B, CHST8,
HLA-C, EXT1, RAB2A, ST3GAL5, ST6GALNAC5, ZDHHC11, EBAG9, RHBDF1, MGAT5, ARMH3, A4GNT, GALNT8, COPB1, RAB36, GOLIM4, GALNT3, TRIM23, COG8, CYTH3, CHST9, GOLGA7, ST6GAL2, GOSR2, RFFL, CHST3,
RAB30, GALNT10, CHST1, CHST15, UNC93B1, STING1, PI4KB, XYLT1, ARF3, ARFGEF2, ARFIP1, RAB6A, ENTPD4, ACER3, AP1G2, C1GALT1C1, NOTCH4, B3GNT4, HS2ST1, NLRP3, C6orf89, COG3, FUT1, AP1S3, CHSY1,
COPB2, GALNT14, GORASP2, RAB6B, COPE, ZDHHC5, QTGAL, INS, GALNT11, TRIP11, MAN1A1, KRAS, GFY, FUT5, AP1S2, B3GAT3, B3GAT1, PLEKHA8P1, CDC42, B3GNT5, CD59, VPS13B, AGPAT3, SCAMP5, COPA,
ATP2C1, GALNT5, HS3ST6, LALBA, CHST2, ZDHHC3, GLIPR2, OSBP, SREBF2, FKTN, CAV1, LMAN1, B4GALT5, B3GNT1, NOTCH1, GRM6, NDST1, CHST7, USO1, CHPT1, FUT8, TMED9, CHST4, A4GALT, B3GAT2,
CASD1, ST8SIA2, AP1B1, NOTCH3, SGMS2, CHPF2, OPTN, TLR7, RAB33A, COG2, STEAP2, SLC35A4, COPZ1, LMAN2L, CHST6, STX16, B4GALT6, PDGFD, HPD, XYLT2, KDELR3, ST3GAL6, GOLGB1, GORASP1, PYCARD,
AP1M1, FUT9, MAPK8IP3, GALNT2, HLA-DPA1, PLEKHA3, CSGALNACT1, MAN2A1, YKT6, TAPBP, TPST2, SLC35B2, C1GALT1, UGCG, ZDHHC13, SYT4, TMED10, ST8SIA3, ABCA6, ST3GAL3, HS6ST2, CHP1, ST6GAL1, GCNT1, GPSM1,
SLC35C1, RHO, SLC35B4, PIKFYVE, MBTPS1, IL17RD, ATP7B, FKRP, ZDHHC21, AP1S1, PDGFC, PMEPA1, ZDHHC20, GCNT3, GALNT9, AP1G1, RER1, PGAP2, ARF1, STX6, GABARAPL2, RGP1, B2M, HS3ST3A1, LFNG,
TNFRSF1A, DNM2, SLC30A5, AP1M2, GOLPH3L, DIPK2A, CLN3, ST8SIA4, EEF1AKMT4-ECE2, ACER2, CHSY3, SH2D2A, COG6, LMAN1L, PDGFA, ATG9B, ST6GALNAC6, CHST5, TMED3, GOLGA3, B3GNT7, B3GALT2, B4GALNT1, HLA-G, EXT2,
LMAN2, BET1, FUT7, COPZ2, PAQR3, CYTH2, CHST14, HLA-A, ECE2, MGAT4C, B4GALT3, SREBF1, GOLGA2, SLC9A7, IFT27, CSGALNACT2, B4GALT1, CREB3L3, B4GALT2, MARCHF2, WSCD2, CHST11, ZDHHC19, PGAP4, CD74,
B4GALT4, RTN1, PKD1, DOP1B, GNAI3, PDGFB, GALNT1, ZDHHC7, LARGE1, TMED7, HLA-F, SLC35D2, IFT20, GBP5, SLC35A3, RAB8A, FAM20C, NDST2, GALNT4, S100G, SACM1L, WHAMM, CREB3, SH3GL2, SLC39A13,
HFE, IRGM, WLS

Link: http://amigo.geneontology.org/amigo/term/GO:0000139
